Organism: Homo sapiens
Source: ChEA3 tissue library, fibroblast
Content: genes co-expressed with the factor in samples of this tissue

Co-expressed genes (300):
CARMIL3, SHISA6, RP11-69H7.2, RAB3C, PPP2R2C, JAKMIP2, LMX1A, AF165138.7, FCGR3B, ZNF705D, AC140725.8, DMRTB1, PGLYRP2, SPRR2E, KLF8P1, HDC, BOD1L2, AC115115.4, AKR1C8, EPO, ADCYAP1R1, SLC29A4P1, CBX1P5, RP11-51E20.1, GOLGA2P6,
DUTP4, RP11-558F24.2, ICOS, AC110754.3, OR4K5, IGKV3OR22-2, CENPUP2, IRGC, CST8, PAX2, RPL23AP22, MEP1AP4, RP5-964H19.2, CHRNA4, MPO, KYNUP3, RPL6P21, RP11-527L4.9, TECTB, SBK3, SLC25A5P9, SFTPC, PGAM1P11, ABHD17AP6, GFRA3,
LCE1B, RP11-959F10.5, RTEL1P1, CLDN3, VWA5B2, LAD1, PRR9, RP1-131F15.2, AC006987.6, RIMS3, FAM197Y9, ADAM20P1, RP1, GPT, RPS6P21, ENTPD8, PAIP2B, ZSWIM5, GAN, AC013470.8, PCYT1B, ANO5, IL10RA, RP11-766F14.2, AC092638.2,
RPL37AP1, RPL29P2, XIRP2, SALL4, SYT2, SLC12A5, RP11-638L3.4, CACNG3, TMEM238, NUTM2G, MNX1, CDK4P1, MST1L, ADCY5, CECR2, RP11-5A19.5, SACK1H, ESRP1, IFNK, CNKSR1, ICA1, OR56A1, KLF15, ACTG1P16, PALD1,
GRID2, MTND5P28, FGFBP1, TMEM163, FGD5, RP11-578F21.13, MYH14, GOLGA8S, KCNK10, PPP1R9A, FAM135B, COL17A1, ACVR2B, CRB1, MUC3A, RP5-1125M8.3, RND2, COBL, JARID2, TNS4, SHISA9, LCK, KLHDC7B, GALNT13, ERLIN2,
PLA2G3, AICDA, KDM3B, SRRM3, TRIM71, CSPG5, SPINK13, TP63, SEMA6A, FRG2DP, KRT5, ATXN3, SYK, CHD7, NPM2, RP5-928E24.4, OR7E148P, HMCN2, KDF1, GAD2, ASGR1, ALOX12P2, ANKRD20A7P, CTB-31N19.2, ONECUT2,
FAM181B, ATP8A2, SSX5, ADD2, CYP4A11, LLGL2, FRG2IP, JADE1, LIN28B, HOOK1, TET1, SORL1, RP11-440L16.1, STON2, WNK3, GNA15, HMGB3, SLITRK3, UCN3, AC004019.10, GPR63, HEPHL1, INPP5F, RP11-329N22.2, IGHV3-35,
RAB11FIP4, CRIPTO, FAM169A, NANOG, LAMC2, PLEKHG4B, TTLL9, MAFA, FAR2P1, F11R, CERS3, RP11-864G5.7, USH1C, L1TD1, GJB6, WSCD2, OR2AF1P, CCDC88C, CKMT1A, CDHR2, CALB1, RBMY2FP, ZNF688, CDH3, TRIM24,
RYR2, ERBB4, PSD4, ARFGEF3, APOA2, GDF7, PROCA1, CCND2, PPP1R16B, MAL2, NRBF2P4, RBM47, IRF6, ZNF462, LIN28A, TG, CD1B, FZD3, IGF2BP1, LMOD2, TC2N, STRBP, C6orf132, NDRG2, FOXI2,
ARK2C, ABTB3, KRT17, ATP2B2, FGFR2, VASH2, USP44, PRKCB, NR6A1, TNFRSF11A, CYP3A4, PRR29, TESPA1, LRRC63, AQR, CORO2A, DLG2, FOXB1, SBK1, EPPK1, LAMA3, POU2F1, SINHCAF, KLK9, CUX2,
AL022345.11, IRF4, CBLC, SERPINB5, JPH1, KLKB1, GARNL3, ADGRV1, FAM110D, GABRB3, FHIP1A, RP5-862P8.2, IPO8P1, NDE1P2, SPMIP5, TUNAR, ZNF525, BEND4, UBDP1, SLC16A10, MDN1, RP11-75A5.1, PREX2, ADCY2, ESRP2,
EMCN, SFN, SH2B2, C17orf107, CD180, RIPPLY3, SEPHS1, P2RY1, CXADR, IFNL3P1, RP11-502M1.1, PCK1, GRIA4, GRHL2, SCLY, TUBB2B, B3GNT7, NTNG2, DSC2, MIR9-1HG, OR51F4P, PATJ, PIM2, DSC3, GRK3

Transcription factor: TFCP2L1 (transcription factor CP2 like 1)
